Compound: indomethacin
Species: Mus musculus
Database: DrugCentral

Targets (5):
- Ptgs2 (prostaglandin-endoperoxide synthase 2): pIC50 8.19; enzyme
- Ptgds (prostaglandin D2 synthase (brain)): pIC50 6.3; enzyme
- Ptgs1 (prostaglandin-endoperoxide synthase 1): pIC50 8.7; enzyme
- Ptgdr2 (prostaglandin D2 receptor 2): agonist; pKi 6; gpcr
- Nos2 (nitric oxide synthase 2, inducible): pIC50 4.7; enzyme
